Organism: Mus musculus
Source: MSigDB 2026.2.Mm, Mammalian Phenotype Ontology

Members (70):
Maml1, Foxn1, Nfatc1, Bcl2, Pknox1, Tcf12, Lcp2, Tpp2, Ets1, Nudcd3, Syk, Sh2b3, Fas, Rag1, Itk, Nckap1l, Rorc, Tbata, Hells, H2-Ab1, Il6st, Rnf168, Pnp, Pole4, Grap2,
Ptcra, Atm, Tcf3, Ctla4, Rag2, Pole3, Rhoh, Bhlhe40, Ccnb2, Mapk14, Il7r, Zbtb7b, Vav1, Tet2, Tsc22d3, Cd247, Havcr1, Prkdc, Nfkb2, Cdk6, Cd3e, Bcl2l11, Fbxo7, Bcl10, Dnajc11,
Xrcc5, Lat, Bcl11a, Trp53bp1, Col10a1, Dnmt3b, Cd5, Bcl11b, Pax1, Asxl1, Phf20, Tcf4, Dck, Ccnd3, Il2, Jak1, E2f4, Spi1, Ptprc, Nod2

Set: MP_INCREASED_DOUBLE_NEGATIVE_T_CELL_NUMBER
greater than expected numbers of the subset of T cells found in the thymus that express neither CD4 nor CD8
Exact source: MP:0005090
